microRNA set: VEGFA-VEGFR2 Pathway
Species: Homo sapiens
Database: miEAA, miRPathDB Reactome mature

microRNAs (39):
hsa-miR-101-3p hsa-miR-124-3p hsa-miR-125a-5p hsa-miR-126-3p hsa-miR-133b hsa-miR-135a-5p hsa-miR-139-5p hsa-miR-143-3p hsa-miR-144-5p hsa-miR-145-5p hsa-miR-155-5p hsa-miR-15b-5p hsa-miR-184 hsa-miR-185-5p hsa-miR-1915-5p hsa-miR-195-5p hsa-miR-200a-3p hsa-miR-200b-3p hsa-miR-200c-3p hsa-miR-203a-3p hsa-miR-206 hsa-miR-214-3p hsa-miR-224-5p hsa-miR-30c-5p hsa-miR-31-3p
hsa-miR-31-5p hsa-miR-34a-5p hsa-miR-34c-3p hsa-miR-34c-5p hsa-miR-361-5p hsa-miR-365a-3p hsa-miR-374a-3p hsa-miR-429 hsa-miR-4753-5p hsa-miR-543 hsa-miR-585-3p hsa-miR-625-3p hsa-miR-654-3p hsa-miR-668-3p
